Organism: Macaca mulatta
Source: Gene Ontology annotations
Aspect: biological process
Evidence codes: IEA electronic annotation

Genes annotated directly (2):
- SLIT2 (slit guidance ligand 2): involved in, IEA
- SLIT3 (slit guidance ligand 3): involved in, IEA

GO term: apoptotic process involved in luteolysis
The apoptotic process that contributes to luteolysis.
Identifier: GO:0061364
Synonyms: structural luteolysis
Parent terms: is a apoptotic process involved in development; part of luteolysis
